GO term: regulation of protein ubiquitination
Species: Xenopus laevis
Database: Gene Ontology annotations
Description: Any process that modulates the frequency, rate or extent of the addition of ubiquitin groups to a protein.
Identifier: GO:0031396
Parent terms: is a regulation of protein modification by small protein conjugation or removal
Regulates: regulates protein ubiquitination
Child terms with annotated genes: negative regulation of protein ubiquitination (10); positive regulation of protein ubiquitination (9); regulation of protein monoubiquitination (1); regulation of protein polyubiquitination (2)
Aspect: biological process
Evidence codes: IEA electronic annotation

Genes annotated directly (1):
- mtbp.S (MDM2 binding protein S homeolog): acts upstream of or within, IEA

Further genes annotated to more specific terms (19):
- ctnnb1.L (catenin beta 1 L homeolog)
- elp3.L (elongator acetyltransferase complex subunit 3 L homeolog)
- fbxo5.L (F-box protein 5 L homeolog)
- fbxo5.S (F-box protein 5 S homeolog)
- fkbp1a.L (FKBP prolyl isomerase 1A L homeolog)
- klhl40.S (kelch like family member 40 S homeolog)
- mad2l2.S (mitotic arrest deficient 2 like 2 S homeolog)
- n4bp1.L (nedd4 binding protein 1 L homeolog)
- nlk.2.S (nemo-like kinase, gene 2 S homeolog)
- nxn.S (nucleoredoxin S homeolog)
- pef1.L (penta-EF-hand domain containing 1 L homeolog)
- plaa.S (phospholipase A2-activating protein S homeolog)
- spopl.L (speckle type POZ protein like L homeolog)
- ube2s.L (ubiquitin conjugating enzyme E2 S L homeolog)
- ube2s.S (ubiquitin conjugating enzyme E2 S S homeolog)
- usp44.L (ubiquitin specific peptidase 44 L homeolog)
- usp44.S (ubiquitin specific peptidase 44 S homeolog)
- wfs1.L (Wolfram syndrome 1 (wolframin) L homeolog)
- xiap.L (X-linked inhibitor of apoptosis L homeolog)
